GO term: protein domain specific binding
Species: Rattus norvegicus
Database: Gene Ontology annotations
Description: Binding to a specific domain of a protein.
Identifier: GO:0019904
Synonyms: protein domain-specific binding
Parent terms: is a protein binding
Child terms with annotated genes: SH3 domain binding (88); PDZ domain binding (123); LIM domain binding (8); LRR domain binding (20); TPR domain binding (8); POZ domain binding (5); NACHT domain binding (1); Pyrin domain binding (2); SAM domain binding (3); GBD domain binding (2); FFAT motif binding (3); MH2 domain binding (2); MH1 domain binding (1); Krueppel-associated box domain binding (3); death effector domain binding (3); GAF domain binding (2); SH2 domain binding (44); PH domain binding (9); HLH domain binding (3); zf-TRAF domain binding (1); AF-2 domain binding (4); AF-1 domain binding (1); DNA binding domain binding (5); LBD domain binding (7); WW domain binding (25); CARD domain binding (11); RS domain binding (6); BH domain binding (13); CH domain binding (1); PTB domain binding (4); C3HC4-type RING finger domain binding (5); armadillo repeat domain binding (9); titin Z domain binding (2); chromo shadow domain binding (6); death domain binding (9); C2H2 zinc finger domain binding (17); POU domain binding (5); FHA domain binding (1); TIR domain binding (2); SET domain binding (1); ankyrin repeat binding (7); RING-like zinc finger domain binding (3); HMG box domain binding (20); WD40-repeat domain binding (7); MIT domain binding (3); L27 domain binding (3); DH domain binding (1); MADS box domain binding (1); disordered domain specific binding (33); EH domain binding (2); F-box domain binding (3)
Aspect: molecular function
Further genes annotated only to more specific terms: 451
Evidence codes: IDA direct assay; IEA electronic annotation; IMP mutant phenotype; IPI physical interaction; ISO sequence orthology; ISS sequence or structural similarity; NAS non-traceable author statement; TAS traceable author statement

Genes annotated directly (140):
- Abcc2 (ATP binding cassette subfamily C member 2): enables, IPI with Ezr PMID:19339379
- Actn1 (actinin, alpha 1): enables, IPI with Lmo7 PMID:15140894
- Akap5 (A-kinase anchoring protein 5): enables, IDA PMID:12595241
- Akap7 (A-kinase anchoring protein 7): enables, IPI with Pln PMID:17901878
- Angel1 (angel homolog 1): enables, ISS; ISO
- Apobec1 (apolipoprotein B mRNA editing enzyme catalytic subunit 1): enables, IPI with Hnrnpc PMID:9792439
- Ar (androgen receptor): enables, IPI with Ncoa3 PMID:17223690; IEA
- Arr3 (arrestin 3): enables, IPI with Drd2 PMID:12890920
- Arrb2 (arrestin, beta 2): enables, IPI with Drd2 PMID:12890920
- Atp1a1 (ATPase Na+/K+ transporting subunit alpha 1): enables, IPI with RGD:737495 PMID:16269407
- Axin1 (axin 1): enables, IPI with Senp2 PMID:10944533; ISO
- Bcar1 (BCAR1 scaffold protein, Cas family member): enables, IPI with Crk PMID:12011056
- Bmp2 (bone morphogenetic protein 2): enables, IPI with Mgp PMID:12871556
- Cabin1 (calcineurin binding protein 1): enables, IMP PMID:12114545
- Cabp1 (calcium binding protein 1): enables, IPI with Cacna1c PMID:17224447; IPI with Grm4 PMID:21855531; IPI with Grm7 PMID:21855531
- Cacna1c (calcium voltage-gated channel subunit alpha1 C): enables, IPI with Akap7 PMID:14569017
- Cacnb1 (calcium voltage-gated channel auxiliary subunit beta 1): enables, IPI with RGD:10284 PMID:19840220
- Cacnb2 (calcium voltage-gated channel auxiliary subunit beta 2): enables, IPI with RGD:10284 PMID:19840220
- Calm1 (calmodulin 1): enables, IPI with Grm4 PMID:21855531; IPI with Grm7 PMID:21855531
- Calm2 (calmodulin 2): enables, IPI with Grm4 PMID:21855531; IPI with Grm7 PMID:21855531
- Calm3 (calmodulin 3): enables, IPI with Grm4 PMID:21855531; IPI with Grm7 PMID:21855531
- Caskin1 (CASK interacting protein 1): enables, IDA PMID:12040031
- Cd40 (CD40 molecule): enables, IPI with UniProtKB:Q04968 PMID:25260678
- Chp2 (calcineurin-like EF hand protein 2): enables, TAS PMID:12576672
- Cldn7 (claudin 7): enables, IPI with Epcam PMID:19276185
- Cpe (carboxypeptidase E): enables, IDA PMID:19553464
- Crk (CRK proto-oncogene, adaptor protein): enables, IPI with Bcar1 PMID:12011056
- Ddc (dopa decarboxylase): enables, IPI with RGD:734009 PMID:19903816
- Ddx20 (DEAD-box helicase 20): enables, IPI with RGD:68494 PMID:11145740
- Dlg3 (discs large MAGUK scaffold protein 3): enables, IDA PMID:9115257
- Dlgap1 (DLG associated protein 1): enables, IDA PMID:9024696
- Dlgap2 (DLG associated protein 2): enables, IDA PMID:9115257
- Dlgap3 (DLG associated protein 3): enables, IDA PMID:9115257
- Dlgap4 (DLG associated protein 4): enables, IDA PMID:9115257
- Dnmt1 (DNA methyltransferase 1): enables, IPI with Mecp2 PMID:12473678
- Drd3 (dopamine receptor D3): enables, IPI with Gipc1 PMID:14617818
- Ezr (ezrin): enables, IPI with Nfasc PMID:17045809; ISO
- Fmr1 (fragile X messenger ribonucleoprotein 1): enables, IDA PMID:24882364
- Foxa1 (forkhead box A1): enables, IDA PMID:18003659; IEA
- Gab2 (GRB2-associated binding protein 2): enables, IPI with Pik3r1, Ptpn11, Grb2 PMID:10973965
- Gabrr1 (gamma-aminobutyric acid type A receptor subunit rho 1): enables, IPI with Sqstm1 PMID:12431995
- Gabrr2 (gamma-aminobutyric acid type A receptor subunit rho 2): enables, IPI with Sqstm1 PMID:12431995
- Gabrr3 (gamma-aminobutyric acid type A receptor subunit rho3): enables, IPI with Sqstm1 PMID:12431995
- Gckr (glucokinase regulator): enables, IPI with Gck PMID:16186382
- Gja1 (gap junction protein, alpha 1): enables, IDA PMID:17008717
- Gnai3 (G protein subunit alpha i3): enables, IPI with Rgs12 PMID:11387333; IPI with Rgs14 PMID:11387333
- Gnas (GNAS complex locus): enables, IPI with UniProtKB:Q63803 PMID:11447126
- Grb2 (growth factor receptor bound protein 2): enables, IPI with Pik3r1, Ptpn11 PMID:10973965; IPI with Gab2 PMID:10973965; IEA; ISO
- Gria1 (glutamate ionotropic receptor AMPA type subunit 1): enables, IPI with Dlg1, Cacng2 PMID:17194442
- Hap1 (huntingtin-associated protein 1): enables, IPI with Itpr1 PMID:12873381
- Hax1 (HCLS1 associated protein X-1): enables, IPI with Abcb11, Abcb1a, Abcb4 PMID:15159385
- Hgs (hepatocyte growth factor-regulated tyrosine kinase substrate): enables, NAS PMID:10825299; ISO
- Hnf4a (hepatocyte nuclear factor 4, alpha): enables, IPI with RGD:1321111 PMID:12205093
- Hnrnpc (heterogeneous nuclear ribonucleoprotein C): enables, IPI with Apobec1 PMID:9792439
- Hnrnpk (heterogeneous nuclear ribonucleoprotein K): enables, IPI with Cebpb PMID:9553145; ISO
- Homer2 (homer scaffold protein 2): enables, IMP PMID:15944415
- Hpcal4 (hippocalcin-like 4): enables, IPI with Cacna1a PMID:16049183
- Ica1 (islet cell autoantigen 1): enables, IMP PMID:18032668; IEA
- Id3 (inhibitor of DNA binding 3): enables, TAS PMID:11316735; ISO
- Ilk (integrin-linked kinase): enables, IDA PMID:11304546
- Insr (insulin receptor): enables, IPI with Grb14 PMID:9748281; ISO
- Ipcef1 (interaction protein for cytohesin exchange factors 1): enables, IPI with RGD:737071 PMID:12920129
- Irs1 (insulin receptor substrate 1): enables, IPI with Grb2 PMID:12891559
- Irs2 (insulin receptor substrate 2): enables, IPI with Grb2 PMID:12891559
- Irs4 (insulin receptor substrate 4): enables, IPI with Wdr6 PMID:17720279
- Itga3 (integrin subunit alpha 3): enables, IMP PMID:2223092
- Itgb1 (integrin subunit beta 1): enables, IDA PMID:18658130
- Kctd13 (potassium channel tetramerization domain containing 13): enables, IPI with Pcna PMID:15726626
- Map1lc3b (microtubule-associated protein 1 light chain 3 beta): enables, IPI with Map1a PMID:7908909; IPI with Map1b PMID:7908909
- Mecp2 (methyl CpG binding protein 2): enables, IPI with RGD:1619064 PMID:24636259
- Mtor (mechanistic target of rapamycin kinase): enables, IPI with Ubqln1 PMID:11853878
- Ncoa6 (nuclear receptor coactivator 6): enables, IMP PMID:17536006
- Ncor1 (nuclear receptor co-repressor 1): enables, IPI with RGD:68472 PMID:10441327; ISO
- Nde1 (nudE neurodevelopment protein 1): enables, IMP PMID:10940388
- Nefl (neurofilament light chain): enables, IPI with Plcg1 PMID:16819285
- Nf2 (NF2, moesin-ezrin-radixin like (MERLIN) tumor suppressor): enables, IPI with Cd44 PMID:11316791
- Nfasc (neurofascin): enables, IPI with Ezr PMID:17045809
- Nherf1 (NHERF family PDZ scaffold protein 1): enables, IPI with Slc34a2 PMID:22904329
- Nolc1 (nucleolar and coiled-body phosphoprotein 1): enables, IPI with Cebpb PMID:9553145
- Nphs1 (NPHS1 adhesion molecule, nephrin): enables, IPI with Iqgap1 PMID:15331416; IPI with Cask PMID:15331416; IPI with Magi2 PMID:15331416
- Odf1 (outer dense fiber of sperm tails 1): enables, IPI with Rnf38 PMID:12533418
- Ogt (O-linked N-acetylglucosamine (GlcNAc) transferase): enables, IPI with RGD:1604830 PMID:24995978
- Oprm1 (opioid receptor, mu 1): enables, IPI with Wls PMID:20214800
- Palm2akap2 (PALM2 and AKAP2 fusion): enables, IPI with Prkar2a PMID:17081990
- Phrf1 (PHD and ring finger domains 1): enables, IMP PMID:8692929
- Pias1 (protein inhibitor of activated STAT, 1): enables, IPI with Tollip PMID:19198660; IDA PMID:22406621
- Pias2 (protein inhibitor of activated STAT, 2): enables, IPI with Tollip PMID:19198660
- Pick1 (protein interacting with PRKCA 1): enables, IMP PMID:18032668; IEA
- Pik3r1 (phosphoinositide-3-kinase regulatory subunit 1): enables, IPI with Grb2 PMID:10973965; IPI with Gab2 PMID:10973965
- Plxnb3 (plexin B3): enables, ISS; IEA; ISO
- Ppara (peroxisome proliferator activated receptor alpha): enables, IDA PMID:12189208
- Ppp1cc (protein phosphatase 1 catalytic subunit gamma): enables, IMP PMID:18216290; IPI with Ppp1r9b PMID:18216290; IPI with Slc8a1 PMID:26668322
- Ppp1r2 (protein phosphatase 1, regulatory (inhibitor) subunit 2): enables, IPI with Ppp1r9a PMID:12270929; IPI with Ppp1r9b PMID:12270929
- Ppp1r9a (protein phosphatase 1, regulatory subunit 9A): enables, IDA PMID:10514494
- Ppp2ca (protein phosphatase 2 catalytic subunit alpha): enables, IDA PMID:11884620
- Prkar2a (protein kinase cAMP-dependent type II regulatory subunit alpha): enables, IDA PMID:16306226; IPI with Palm2akap2 PMID:17081990; ISO
- Prkar2b (protein kinase cAMP-dependent type II regulatory subunit beta): enables, IDA PMID:16996504
- Ptpn11 (protein tyrosine phosphatase, non-receptor type 11): enables, IPI with Grb2 PMID:10973965; IPI with Gab2 PMID:10973965
- Rab27a (RAB27A, member RAS oncogene family): enables, IPI with UniProtKB:Q8NEV8 PMID:16880209
- Ran (RAN, member RAS oncogene family): enables, IPI with Nup153 PMID:19505478
- Rassf9 (Ras association domain family member 9): enables, IPI with Pam PMID:9837933
- Rfc1 (replication factor C subunit 1): enables, IPI with Cebpa PMID:11356826
- Rgs6 (regulator of G-protein signaling 6): enables, IPI with RGD:69000 PMID:12140291
- Rhoa (ras homolog family member A): enables, IPI with Akap13 PMID:11696353
- Rims2 (regulating synaptic membrane exocytosis 2): enables, IDA PMID:16732694
- Rxra (retinoid X receptor alpha): enables, IPI with Ncoa2 PMID:9742117
- Scaf1 (SR-related CTD-associated factor 1): enables, IMP PMID:8692929
- Scaf8 (SR-related CTD-associated factor 8): enables, IMP PMID:8692929
- Scamp1 (secretory carrier membrane protein 1): enables, IDA PMID:10777571
- Senp2 (SUMO specific peptidase 2): enables, IPI with Axin1 PMID:10944533
- Slc34a2 (solute carrier family 34 member 2): enables, IPI with Nherf1 PMID:22904329
- Snap25 (synaptosome associated protein 25): enables, IPI with Trim9 PMID:11152476
- Snca (synuclein alpha): enables, IPI with RGD:70829 PMID:11821392; IPI with Rnf19a PMID:12917442
- Spn (sialophorin): enables, IPI with RGD:1553217 PMID:18614175
- Srcin1 (SRC kinase signaling inhibitor 1): enables, IDA PMID:10625663
- Ssx2ip (SSX family member 2 interacting protein): enables, IPI with Afdn PMID:12446711
- St13 (ST13, Hsp70 interacting protein): enables, IDA PMID:7585962; IDA PMID:8999928; IPI with Hspa8 PMID:9528774
- Strn (striatin): enables, IPI with Strn3 PMID:16445688; IEA
- Strn4 (striatin 4): enables, IPI with Strn3 PMID:16445688
- Stx1b (syntaxin 1B): enables, IPI with Unc13a PMID:8999968
- Stxbp1 (syntaxin binding protein 1): enables, IDA PMID:19255244
- Syk (spleen associated tyrosine kinase): enables, IDA PMID:16861349; IEA
- Syp (synaptophysin): enables, IPI with Siah2 PMID:11786535
- Tdg (thymine-DNA glycosylase): enables, IPI with Nkx2-1 PMID:11438542
- Tgm2 (transglutaminase 2): enables, IPI with Plcd1 PMID:12054611
- Th (tyrosine hydroxylase): enables, IPI with RGD:734009 PMID:19903816
- Tp63 (tumor protein p63): enables, IPI with Map2 PMID:15623521
- Tuba1a (tubulin, alpha 1A): enables, IDA PMID:12750376
- Tubb3 (tubulin, beta 3 class III): enables, IPI with Rgs2 PMID:16820281
- Tubb4a (tubulin, beta 4A class IVa): enables, IPI with Rgs2 PMID:16820281
- Tubb4b (tubulin, beta 4B class IVb): enables, IPI with Rgs2 PMID:16820281
- Tubb5 (tubulin, beta 5 class I): enables, IPI with Rgs2 PMID:16820281
- Tubb6 (tubulin, beta 6 class V): enables, IPI with Rgs2 PMID:16820281
- Ubqln1 (ubiquilin 1): enables, IPI with Mtor PMID:11853878
- Ubr5 (ubiquitin protein ligase E3 component n-recognin 5): enables, IDA PMID:16554297
- Unc13a (unc-13 homolog A): enables, IDA PMID:16732694
- Whrn (whirlin): enables, IPI with Cask PMID:12641734
- Xpo1 (exportin 1): enables, IPI with UniProtKB:P0C205 PMID:11689633
- Ywhaz (tyrosine 3-monooxygenase/tryptophan 5-monooxygenase activation protein, zeta): enables, ISS; ISO
- Zbtb16 (zinc finger and BTB domain containing 16): enables, IPI with Epn1 PMID:19191224

Genes annotated directly: enables, IEA; ISO (74):
Ddx6, Rara, Ywhab, Osbp, Plxnd1, Ski, Gtf2f1, Ehd2, Ywhaq, Aida, Cep68, Trim11, Chmp1a, Pals1, Nfe2l1, Ist1, Mbd2, Cnot1, Nr0b2, Foxh1, Tada3, Cep250, Rnf41, Zmynd8, Shc4,
Irf3, Trim65, Efs, Dvl2, Ikzf1, Abl1, Khdrbs1, Srsf7, Insc, Wnt3a, Top1, Tacc3, Tnni3, Tacc2, Rdx, Etv6, Wnt1, Ifih1, Mrpl17, Wars1, E2f4, Casp2, Lin7c, Tacc1, Dynll1,
Mitd1, Ets2, Ikzf5, Ap4m1, Zfp521, Rab27b, Crb3, Ccna2, Rcc2, Actn2, Mdm2, Nfe2l2, Rap2b, Dbnl, Nck1, Srp68, Vcp, Epb41l5, Igbp1, Pkd1, Numa1, Zfyve9, Hoxb1, Ywhah

Genes annotated directly: enables, ISO (114):
- Acsl3 (acyl-CoA synthetase long-chain family member 3)
- Ajap1 (adherens junctions associated protein 1)
- Ap2a2 (adaptor related protein complex 2 subunit alpha 2)
- App (amyloid beta precursor protein)
- Arf1 (ARF GTPase 1)
- Arhgef4 (Rho guanine nucleotide exchange factor 4)
- Arl1 (ARF like GTPase 1)
- Atn1 (atrophin 1)
- Basp1 (brain abundant, membrane attached signal protein 1)
- Bhlhe40 (basic helix-loop-helix family, member e40)
- Cabyr (calcium binding tyrosine phosphorylation regulated)
- Cacybp (calcyclin binding protein)
- Capg (capping actin protein, gelsolin like)
- Cbx3 (chromobox 3)
- Cdh1 (cadherin 1)
- Cdk2 (cyclin dependent kinase 2)
- Chek1 (checkpoint kinase 1)
- Chmp1b (charged multivesicular body protein 1B)
- Chmp2a (charged multivesicular body protein 2A)
- Chmp2b (charged multivesicular body protein 2B)
- Cited2 (Cbp/p300 interacting transactivator with ED-rich tail 2)
- Cnot9 (CCR4-NOT transcription complex subunit 9)
- Cntln (centlein)
- Cntrob (centrobin, centriole duplication and spindle assembly protein)
- Cpap (centrosome assembly and centriole elongation protein)
- Crebbp (CREB binding lysine acetyltransferase)
- Csnk2b (casein kinase 2 beta)
- Ctbp1 (C-terminal binding protein 1)
- Ctnnd1 (catenin delta 1)
- Dicer1 (dicer 1 ribonuclease III)
- Dixdc1 (DIX domain containing 1)
- Esrra (estrogen related receptor, alpha)
- Faf1 (Fas associated factor 1)
- Gpsm2 (G-protein signaling modulator 2)
- Gusb (glucuronidase, beta)
- Hif1a (hypoxia inducible factor 1 subunit alpha)
- Hmgb2 (high mobility group box 2)
- Hmgb2l1 (high mobility group box 2-like 1)
- Hmgb2l2 (high mobility group box 2 like 2)
- Hnrnpa1 (heterogeneous nuclear ribonucleoprotein A1)
- Hnrnpm (heterogeneous nuclear ribonucleoprotein M)
- Homer3 (homer scaffold protein 3)
- Hspa5 (heat shock protein family A (Hsp70) member 5)
- Ikbkg (inhibitor of nuclear factor kappa B kinase regulatory subunit gamma)
- Ikzf4 (IKAROS family zinc finger 4)
- Il1b (interleukin 1 beta)
- Iqgap1 (IQ motif containing GTPase activating protein 1)
- Itpr1 (inositol 1,4,5-trisphosphate receptor, type 1)
- Kcnab1 (potassium voltage-gated channel subfamily A regulatory beta subunit 1)
- Kcnn2 (potassium calcium-activated channel subfamily N member 2)
- Khdrbs3 (KH RNA binding domain containing, signal transduction associated 3)
- Klf1 (KLF transcription factor 1)
- Kpnb1 (karyopherin subunit beta 1)
- L1cam (L1 cell adhesion molecule)
- Lamp1 (lysosome associated membrane protein 1)
- Lamp2 (lysosome associated membrane protein 2)
- Lin7b (lin-7 cell polarity scaffold B)
- Map3k5 (mitogen-activated protein kinase kinase kinase 5)
- Mlf1 (myeloid leukemia factor 1)
- Mpp7 (MAGUK p55 scaffold protein 7)
- Mrps31 (mitochondrial ribosomal protein S31)
- Myh9 (myosin, heavy chain 9)
- Myo1d (myosin ID)
- Myo7a (myosin VIIA)
- Ncoa2 (nuclear receptor coactivator 2)
- Nedd4 (NEDD4 E3 ubiquitin protein ligase)
- Nlrp1a (NLR family, pyrin domain containing 1A)
- Nr0b1 (nuclear receptor subfamily 0, group B, member 1)
- Ocln (occludin)
- Pianp (PILR alpha associated neural protein)
- Plaur (plasminogen activator, urokinase receptor)
- Plg (plasminogen)
- Pou2f2 (POU class 2 homeobox 2)
- Prkaca (protein kinase cAMP-activated catalytic subunit alpha)
- Prkar1a (protein kinase cAMP-dependent type I regulatory subunit alpha)
- Prkdc (protein kinase, DNA-activated, catalytic subunit)
- Rab11a (RAB11a, member RAS oncogene family)
- Rab6a (RAB6A, member RAS oncogene family)
- Rabep1 (rabaptin, RAB GTPase binding effector protein 1)
- Rapgef3 (Rap guanine nucleotide exchange factor 3)
- Rbmx (RNA binding motif protein, X-linked)
- Runx2 (RUNX family transcription factor 2)
- Scn5a (sodium voltage-gated channel alpha subunit 5)
- Shroom2 (shroom family member 2)
- Sirt1 (sirtuin 1)
- Skil (SKI-like proto-oncogene)
- Skp1 (S-phase kinase-associated protein 1)
- Sorbs2 (sorbin and SH3 domain containing 2)
- Sp100 (SP100 nuclear body protein)
- Src (SRC proto-oncogene, non-receptor tyrosine kinase)
- Srsf9 (serine and arginine rich splicing factor 9)
- Stambp (Stam binding protein)
- Stmn3 (stathmin 3)
- Stx18 (syntaxin 18)
- Tfdp1 (transcription factor Dp-1)
- Tfdp2 (transcription factor Dp-2)
- Thra (thyroid hormone receptor alpha)
- Tjp1 (tight junction protein 1)
- Tjp2 (tight junction protein 2)
- Tra2b (transformer 2 beta)
- Trim9 (tripartite motif-containing 9)
- Trps1 (transcriptional repressor GATA binding 1)
- Twist1 (twist family bHLH transcription factor 1)
- Twist2 (twist family bHLH transcription factor 2)
- Ube2m (ubiquitin-conjugating enzyme E2M)
- Vapa (VAMP associated protein A)
- Vim (vimentin)
- Vps11 (VPS11 core subunit of CORVET and HOPS complexes)
- Vrk2 (VRK serine/threonine kinase 2)
- Wnt3 (Wnt family member 3)
- Wnt5a (Wnt family member 5A)
- Xpa (XPA, DNA damage recognition and repair factor)
- Ywhae (tyrosine 3-monooxygenase/tryptophan 5-monooxygenase activation protein, epsilon)
- Ywhag (tyrosine 3-monooxygenase/tryptophan 5-monooxygenase activation protein, gamma)

Genes annotated directly: enables, IEA (7):
- Arfip2 (ARF interacting protein 2)
- Ica1l (islet cell autoantigen 1-like)
- Foxa2 (forkhead box A2)
- Foxa3 (forkhead box A3)
- M6pr (mannose-6-phosphate receptor, cation dependent)
- Arfip1 (ARF interacting protein 1)
- Enah (ENAH, actin regulator)
